Disease: cholecystolithiasis
Species: Homo sapiens
Database: Rat Genome Database disease ontology annotations
Description: Presence or formation of GALLSTONES in the GALLBLADDER.
Identifier: DOID:11151
Parent terms: is a cholelithiasis
Child terms with annotated genes: Gallstones (8)
Evidence codes: IAGP association of genotype and phenotype; IDA direct assay

Genes annotated directly (2):
- UGT1A1 (UDP glucuronosyltransferase family 1 member A1): susceptibility, IAGP PMID:18392554
- PLA2G2A (phospholipase A2 group IIA): IDA PMID:9695991

Further genes annotated to more specific terms (7):
POT1, ABCB4, HMGCR, ABCG8, CCK, SMAD4, GNAS
